negative regulation of peptidyl-serine phosphorylation
Homo sapiens, Harmonizome dataset GO Biological Process Annotations 2023

Any process that stops, prevents, or reduces the frequency, rate or extent of the phosphorylation of peptidyl-serine. (Gene Ontology, GO_0033137)

Link: http://amigo.geneontology.org/amigo/term/GO_0033137
Set type: biological process
Association: gene-biological process associations from curated gene annotations
Measurement: association by literature curation

Genes (20):
NCK1, PDE4D, RACK1, NCK2, DKK1, PPM1F, CAV1, DMD, GPD1L, PAQR3, CNKSR3, DMTN, NLRP2B, GADD45A, INPP5K, SMAD7, MLXIPL, INPP5J, PTEN, RASSF2
